Organism: Mus musculus
Source: miEAA, GO Annotations indirect mature

microRNAs (1):
mmu-miR-181a-5p

microRNA set: pyruvate dehydrogenase (acetyl-transferring) activity (GO:0004739)
